Organism: Drosophila melanogaster
Source: Gene Ontology annotations
Aspect: molecular function
Evidence codes: IDA direct assay; IEA electronic annotation

Genes annotated directly (1):
- NTPase (NTPase): enables, IDA PMID:19467631; IEA

GO term: IDP phosphatase activity
Catalysis of the reaction: IDP + H2O = IMP + H+ + phosphate.
Identifier: GO:1990003
Synonyms: IDPase activity; inosine diphosphatase activity; inosine-diphosphatase activity
Parent terms: is a nucleoside diphosphate phosphatase activity
